adult heart (part 1 of 4)
Drosophila melanogaster, Alliance of Genome Resources curated wild-type expression

The caudal, pulsatile region of the adult dorsal vessel. It extends from the first to the sixth abdominal segment, lying just below the surface of the cuticle, and has four pairs of ostia (Curtis et al., 1999). It is supported along the midline of the body by a series of paired alary muscles, suspensory fibrils and a rudimentary dorsal diaphragm (Miller, 1950). The caudal end is closed and is attached to the 6th abdominal tergite and to the dorsal wall of the rectal sac. The wall of the heart consists of a single muscular layer containing circular striated fibers and scattered lateral nuclei. On the ventral side, an outer layer or longitudinal muscles extends the whole length except for the caudal end.

Identifier: FBbt:00003154
Parent terms: is a multi-tissue structure; part of adult dorsal vessel
Child terms with annotated genes: adult heart muscle cell (2)

Genes expressed here (1222):
- 14-3-3epsilon: (day 41 of adulthood, mass spec); (day 10 of adulthood, mass spec); 41 more
- 14-3-3zeta: (day 43 of adulthood, mass spec); (day 13 of adulthood, mass spec); 41 more
- 825-Oak: (day 8 of adulthood, mass spec); (day 33 of adulthood, mass spec); 41 more
- Abcd3: (day 35 of adulthood, mass spec); (day 15 of adulthood, mass spec); 41 more
- abd-A (abdominal A): (adult stage, immunohistochemistry) PMID:16284119
- Acadvl: (day 13 of adulthood, mass spec); (day 10 of adulthood, mass spec); 41 more
- Acat1: (day 39 of adulthood, mass spec); (day 31 of adulthood, mass spec); 41 more
- Acbp2: (day 36 of adulthood, mass spec); (day 29 of adulthood, mass spec); 41 more
- ACC: (day 17 of adulthood, mass spec); (day 44 of adulthood, mass spec); 41 more
- ACOX1: (day 39 of adulthood, mass spec); (day 30 of adulthood, mass spec); 41 more
- Acox3: (day 11 of adulthood, mass spec); (day 19 of adulthood, mass spec); 41 more
- Acox57D-p: (day 19 of adulthood, mass spec); (day 31 of adulthood, mass spec); 41 more
- Acph-1: (day 37 of adulthood, mass spec); (day 28 of adulthood, mass spec); 41 more
- Acsl: (day 49 of adulthood, mass spec); (day 9 of adulthood, mass spec); 41 more
- Act57B: (day 38 of adulthood, mass spec); (day 48 of adulthood, mass spec); 42 more
- Act5C: (day 27 of adulthood, mass spec); (day 38 of adulthood, mass spec); 41 more
- Act79B: (day 44 of adulthood, mass spec); (day 36 of adulthood, mass spec); 41 more
- Act87E: (day 30 of adulthood, mass spec); (day 23 of adulthood, mass spec); 42 more
- Actn (alpha actinin): (day 40 of adulthood, mass spec); (day 38 of adulthood, mass spec); 41 more
- Adgf-A: (day 47 of adulthood, mass spec); (day 48 of adulthood, mass spec); 41 more
- Adh: (day 19 of adulthood, mass spec); (day 13 of adulthood, mass spec); 41 more
- Afg3l2 (AFG3 like matrix AAA peptidase subunit 2): (day 7 of adulthood, mass spec); (day 48 of adulthood, mass spec); 41 more
- AGBE: (day 34 of adulthood, mass spec); (day 49 of adulthood, mass spec); 41 more
- Agpat3: (day 43 of adulthood, mass spec); (day 18 of adulthood, mass spec); 41 more
- AIF: (day 41 of adulthood, mass spec); (day 9 of adulthood, mass spec); 41 more
- Ak1: (day 41 of adulthood, mass spec); (day 36 of adulthood, mass spec); 41 more
- Ak2: (day 24 of adulthood, mass spec); (day 18 of adulthood, mass spec); 41 more
- Ak3: (day 32 of adulthood, mass spec); (day 39 of adulthood, mass spec); 41 more
- Akr1B: (day 34 of adulthood, mass spec); (day 30 of adulthood, mass spec); 41 more
- Ald1: (day 30 of adulthood, mass spec); (day 26 of adulthood, mass spec); 41 more
- Aldh: (day 39 of adulthood, mass spec); (day 12 of adulthood, mass spec); 41 more
- Aldh-III (Aldehyde dehydrogenase type III): (day 27 of adulthood, mass spec); (day 35 of adulthood, mass spec); 41 more
- Aldh7A1: (day 13 of adulthood, mass spec); (day 16 of adulthood, mass spec); 41 more
- Alp12: (day 9 of adulthood, mass spec); (day 17 of adulthood, mass spec); 41 more
- alpha-Est7: (day 45 of adulthood, mass spec); (day 22 of adulthood, mass spec); 41 more
- alpha-Spec: (day 20 of adulthood, mass spec); (day 44 of adulthood, mass spec); 41 more
- alphaSnap: (day 22 of adulthood, mass spec); (day 14 of adulthood, mass spec); 41 more
- alphaTub84B: (day 20 of adulthood, mass spec); (day 9 of adulthood, mass spec); 42 more
- alt: (day 45 of adulthood, mass spec); (day 49 of adulthood, mass spec); 41 more
- Amnionless: (day 28 of adulthood, mass spec); (day 46 of adulthood, mass spec); 41 more
- amon: (day 15 of adulthood, mass spec); (day 32 of adulthood, mass spec); 41 more
- Amph: (day 7 of adulthood, mass spec); (day 41 of adulthood, mass spec); 41 more
- Ank: (day 16 of adulthood, mass spec); (day 15 of adulthood, mass spec); 41 more
- AnxB10: (day 21 of adulthood, mass spec); (day 19 of adulthood, mass spec); 41 more
- AnxB11: (day 28 of adulthood, mass spec); (day 8 of adulthood, mass spec); 41 more
- AnxB9: (day 23 of adulthood, mass spec); (day 13 of adulthood, mass spec); 41 more
- AP-1-2beta: (day 17 of adulthood, mass spec); (day 39 of adulthood, mass spec); 41 more
- AP-2alpha: (day 41 of adulthood, mass spec); (day 13 of adulthood, mass spec); 41 more
- AP-2mu: (day 27 of adulthood, mass spec); (day 41 of adulthood, mass spec); 41 more
- apolpp: (day 26 of adulthood, mass spec); (day 17 of adulthood, mass spec); 41 more
- Apt1 (Acyl-protein thioesterase 1): (day 37 of adulthood, mass spec); (day 43 of adulthood, mass spec); 41 more
- aralar1 (aralar1): (day 18 of adulthood, mass spec); (day 14 of adulthood, mass spec); 41 more
- Arc1: (day 9 of adulthood, mass spec); (day 38 of adulthood, mass spec); 41 more
- Arc42 (Activator-recruited cofactor subunit 42): (day 33 of adulthood, mass spec); (day 44 of adulthood, mass spec); 41 more
- Arf1: (day 11 of adulthood, mass spec); (day 14 of adulthood, mass spec); 41 more
- Arf4: (day 11 of adulthood, mass spec); (day 23 of adulthood, mass spec); 41 more
- Argk1: (day 12 of adulthood, mass spec); (day 17 of adulthood, mass spec); 41 more
- Arl1: (day 40 of adulthood, mass spec); (day 38 of adulthood, mass spec); 41 more
- Arl8: (day 14 of adulthood, mass spec); (day 33 of adulthood, mass spec); 41 more
- Arp10: (day 49 of adulthood, mass spec); (day 16 of adulthood, mass spec); 41 more
- Art1: (day 41 of adulthood, mass spec); (day 44 of adulthood, mass spec); 41 more
- Asph: (day 33 of adulthood, mass spec); (day 11 of adulthood, mass spec); 41 more
- AspRS: (day 46 of adulthood, mass spec); (day 30 of adulthood, mass spec); 41 more
- Atg8b: (day 24 of adulthood, mass spec); (day 42 of adulthood, mass spec); 41 more
- atilla: (day 37 of adulthood, mass spec); (day 22 of adulthood, mass spec); 41 more
- atl: (day 43 of adulthood, mass spec); (day 46 of adulthood, mass spec); 41 more
- Atpalpha: (day 17 of adulthood, mass spec); (day 38 of adulthood, mass spec); 41 more
- ATPCL: (day 44 of adulthood, mass spec); (day 11 of adulthood, mass spec); 41 more
- ATPsynB: (day 33 of adulthood, mass spec); (day 39 of adulthood, mass spec); 41 more
- ATPsynbeta: (day 17 of adulthood, mass spec); (day 7 of adulthood, mass spec); 41 more
- ATPsynCF6: (day 28 of adulthood, mass spec); (day 37 of adulthood, mass spec); 41 more
- ATPsynD: (day 22 of adulthood, mass spec); (day 7 of adulthood, mass spec); 41 more
- ATPsyndelta: (day 45 of adulthood, mass spec); (day 7 of adulthood, mass spec); 41 more
- ATPsynE: (day 9 of adulthood, mass spec); (day 30 of adulthood, mass spec); 41 more
- ATPsynF: (day 21 of adulthood, mass spec); (day 26 of adulthood, mass spec); 41 more
- ATPsynG: (day 44 of adulthood, mass spec); (day 41 of adulthood, mass spec); 41 more
- ATPsyngamma: (day 32 of adulthood, mass spec); (day 37 of adulthood, mass spec); 41 more
- ATPsynO: (day 42 of adulthood, mass spec); (day 43 of adulthood, mass spec); 41 more
- awd: (day 37 of adulthood, mass spec); (day 49 of adulthood, mass spec); 41 more
- B52: (day 48 of adulthood, mass spec); (day 37 of adulthood, mass spec); 41 more
- babos: (day 36 of adulthood, mass spec); (day 41 of adulthood, mass spec); 41 more
- baf: (day 21 of adulthood, mass spec); (day 41 of adulthood, mass spec); 41 more
- bai: (day 22 of adulthood, mass spec); (day 48 of adulthood, mass spec); 41 more
- bbc: (day 20 of adulthood, mass spec); (day 21 of adulthood, mass spec); 41 more
- BckdhA: (day 45 of adulthood, mass spec); (day 23 of adulthood, mass spec); 41 more
- BckdhB (Branched chain keto acid dehydrogenase E1 subunit beta): (day 40 of adulthood, mass spec); (day 36 of adulthood, mass spec); 41 more
- ben: (day 16 of adulthood, mass spec); (day 13 of adulthood, mass spec); 41 more
- bero: (day 31 of adulthood, mass spec); (day 40 of adulthood, mass spec); 41 more
- Bet3: (day 42 of adulthood, mass spec); (day 22 of adulthood, mass spec); 41 more
- beta-Spec: (day 49 of adulthood, mass spec); (day 42 of adulthood, mass spec); 41 more
- betaTub56D: (day 30 of adulthood, mass spec); (day 26 of adulthood, mass spec); 41 more
- betaTub97EF: (day 10 of adulthood, mass spec); (day 39 of adulthood, mass spec); 41 more
- bic: (day 9 of adulthood, mass spec); (day 43 of adulthood, mass spec); 41 more
- blp: (day 34 of adulthood, mass spec); (day 7 of adulthood, mass spec); 41 more
- blw: (day 33 of adulthood, mass spec); (day 16 of adulthood, mass spec); 41 more
- Bmcp: (day 27 of adulthood, mass spec); (day 9 of adulthood, mass spec); 41 more
- boca: (day 11 of adulthood, mass spec); (day 29 of adulthood, mass spec); 41 more
- bonsai (bonsai): (day 49 of adulthood, mass spec); (day 36 of adulthood, mass spec); 41 more
- Brr2: (day 34 of adulthood, mass spec); (day 37 of adulthood, mass spec); 41 more
- BRWD3: (day 47 of adulthood, mass spec); (day 20 of adulthood, mass spec); 41 more
- bsf: (day 45 of adulthood, mass spec); (day 9 of adulthood, mass spec); 41 more
- Bsg: (day 49 of adulthood, mass spec); (day 21 of adulthood, mass spec); 41 more
- bt: (day 33 of adulthood, mass spec); (day 46 of adulthood, mass spec); 41 more
- by: (day 36 of adulthood, mass spec); (day 11 of adulthood, mass spec); 41 more
- Ca-Ma2d: (day 21 of adulthood, mass spec); (day 27 of adulthood, mass spec); 41 more
- CaBP1: (day 25 of adulthood, mass spec); (day 18 of adulthood, mass spec); 41 more
- cact: (day 10 of adulthood, mass spec); (day 40 of adulthood, mass spec); 41 more
- Caf1-55 (Chromatin assembly factor 1, p55 subunit): (day 46 of adulthood, mass spec); (day 19 of adulthood, mass spec); 41 more
- CAH7: (day 31 of adulthood, mass spec); (day 24 of adulthood, mass spec); 41 more
- CAH8: (day 13 of adulthood, mass spec); (day 38 of adulthood, mass spec); 41 more
- CAHbeta: (day 27 of adulthood, mass spec); (day 36 of adulthood, mass spec); 41 more
- CalpA (Calpain-A): (day 18 of adulthood, mass spec); (day 46 of adulthood, mass spec); 41 more
- Calr: (day 45 of adulthood, mass spec); (day 26 of adulthood, mass spec); 41 more
- Calx: (day 41 of adulthood, mass spec); (day 26 of adulthood, mass spec); 41 more
- Cam: (day 25 of adulthood, mass spec); (day 29 of adulthood, mass spec); 41 more
- CaMKII: (day 21 of adulthood, mass spec); (day 35 of adulthood, mass spec); 41 more
- CAP: (day 37 of adulthood, mass spec); (day 27 of adulthood, mass spec); 41 more
- capt: (day 9 of adulthood, mass spec); (day 37 of adulthood, mass spec); 41 more
- Cat: (day 41 of adulthood, mass spec); (day 21 of adulthood, mass spec); 41 more
- cathD (cathepsin D): (day 39 of adulthood, mass spec); (day 33 of adulthood, mass spec); 41 more
- Ccdc56: (day 22 of adulthood, mass spec); (day 31 of adulthood, mass spec); 41 more
- Ccdc58: (day 29 of adulthood, mass spec); (day 42 of adulthood, mass spec); 41 more
- Ccm3: (day 23 of adulthood, mass spec); (day 9 of adulthood, mass spec); 41 more
- Ccp84Ae: (day 25 of adulthood, mass spec); (day 27 of adulthood, mass spec); 41 more
- Ccp84Ag: (day 26 of adulthood, mass spec); (day 20 of adulthood, mass spec); 41 more
- CCT2: (day 12 of adulthood, mass spec); (day 25 of adulthood, mass spec); 41 more
- CCT3 (Chaperonin containing TCP1 subunit 3): (day 39 of adulthood, mass spec); (day 38 of adulthood, mass spec); 41 more
- CCT4: (day 8 of adulthood, mass spec); (day 10 of adulthood, mass spec); 41 more
- CCT6: (day 29 of adulthood, mass spec); (day 35 of adulthood, mass spec); 41 more
- CCT7: (day 33 of adulthood, mass spec); (day 46 of adulthood, mass spec); 41 more
- CCT8: (day 18 of adulthood, mass spec); (day 15 of adulthood, mass spec); 41 more
- CD98hc (CD98 heavy chain): (day 29 of adulthood, mass spec); (day 18 of adulthood, mass spec); 41 more
- Cdc42: (day 29 of adulthood, mass spec); (day 35 of adulthood, mass spec); 41 more
- Cds: (day 23 of adulthood, mass spec); (day 14 of adulthood, mass spec); 41 more
- CG10097: (day 32 of adulthood, mass spec); (day 40 of adulthood, mass spec); 41 more
- CG10340: (day 11 of adulthood, mass spec); (day 27 of adulthood, mass spec); 41 more
- CG10413: (day 10 of adulthood, mass spec); (day 34 of adulthood, mass spec); 41 more
- CG10467: (day 8 of adulthood, mass spec); (day 16 of adulthood, mass spec); 41 more
- CG10576: (day 44 of adulthood, mass spec); (day 35 of adulthood, mass spec); 41 more
- CG10616: (day 13 of adulthood, mass spec); (day 15 of adulthood, mass spec); 41 more
- CG10737: (day 27 of adulthood, mass spec); (day 43 of adulthood, mass spec); 41 more
- CG10863: (day 13 of adulthood, mass spec); (day 24 of adulthood, mass spec); 41 more
- CG1105: (day 20 of adulthood, mass spec); (day 48 of adulthood, mass spec); 41 more
- CG11089: (day 7 of adulthood, mass spec); (day 45 of adulthood, mass spec); 41 more
- CG11151: (day 20 of adulthood, mass spec); (day 40 of adulthood, mass spec); 41 more
- CG11267 (uncharacterized protein): (day 13 of adulthood, mass spec); (day 10 of adulthood, mass spec); 41 more
- CG11771: (day 23 of adulthood, mass spec); (day 32 of adulthood, mass spec); 41 more
- CG11779: (day 47 of adulthood, mass spec); (day 10 of adulthood, mass spec); 41 more
- CG11857 (uncharacterized protein): (day 22 of adulthood, mass spec); (day 16 of adulthood, mass spec); 41 more
- CG11858: (day 30 of adulthood, mass spec); (day 47 of adulthood, mass spec); 41 more
- CG11920: (day 47 of adulthood, mass spec); (day 49 of adulthood, mass spec); 41 more
- CG11999: (day 8 of adulthood, mass spec); (day 16 of adulthood, mass spec); 41 more
- CG1213: (day 44 of adulthood, mass spec); (day 20 of adulthood, mass spec); 41 more
- CG12321: (day 10 of adulthood, mass spec); (day 46 of adulthood, mass spec); 41 more
- CG1275: (day 43 of adulthood, mass spec); (day 47 of adulthood, mass spec); 41 more
- CG12818: (day 38 of adulthood, mass spec); (day 40 of adulthood, mass spec); 41 more
- CG12935 (uncharacterized protein): (day 44 of adulthood, mass spec); (day 7 of adulthood, mass spec); 41 more
- CG13047: (day 15 of adulthood, mass spec); (day 29 of adulthood, mass spec); 41 more
- CG1307: (day 44 of adulthood, mass spec); (day 10 of adulthood, mass spec); 41 more
- CG1309: (day 27 of adulthood, mass spec); (day 12 of adulthood, mass spec); 41 more
- CG13220: (day 33 of adulthood, mass spec); (day 39 of adulthood, mass spec); 41 more
- CG13255 (uncharacterized protein): (day 21 of adulthood, mass spec); (day 36 of adulthood, mass spec); 41 more
- CG13284: (day 42 of adulthood, mass spec); (day 22 of adulthood, mass spec); 41 more
- CG13392: (day 46 of adulthood, mass spec); (day 42 of adulthood, mass spec); 41 more
- CG13506: (day 17 of adulthood, mass spec); (day 20 of adulthood, mass spec); 41 more
- CG1371: (day 22 of adulthood, mass spec); (day 25 of adulthood, mass spec); 41 more
- CG13850: (day 34 of adulthood, mass spec); (day 41 of adulthood, mass spec); 41 more
- CG13887: (day 13 of adulthood, mass spec); (day 32 of adulthood, mass spec); 41 more
- CG13920: (day 20 of adulthood, mass spec); (day 11 of adulthood, mass spec); 41 more
- CG14207: (day 45 of adulthood, mass spec); (day 32 of adulthood, mass spec); 41 more
- CG14275: (day 24 of adulthood, mass spec); (day 27 of adulthood, mass spec); 41 more
- CG14401: (day 20 of adulthood, mass spec); (day 16 of adulthood, mass spec); 41 more
- CG14613: (day 22 of adulthood, mass spec); (day 44 of adulthood, mass spec); 41 more
- CG14715: (day 35 of adulthood, mass spec); (day 39 of adulthood, mass spec); 41 more
- CG14787: (day 43 of adulthood, mass spec); (day 9 of adulthood, mass spec); 41 more
- CG15012: (day 47 of adulthood, mass spec); (day 17 of adulthood, mass spec); 41 more
- CG15043: (day 47 of adulthood, mass spec); (day 13 of adulthood, mass spec); 41 more
- CG15093: (day 41 of adulthood, mass spec); (day 18 of adulthood, mass spec); 41 more
- CG15096: (day 42 of adulthood, mass spec); (day 19 of adulthood, mass spec); 41 more
- CG15117: (day 45 of adulthood, mass spec); (day 27 of adulthood, mass spec); 41 more
- CG15203: (day 33 of adulthood, mass spec); (day 21 of adulthood, mass spec); 41 more
- CG15211 (uncharacterized protein): (day 33 of adulthood, mass spec); (day 41 of adulthood, mass spec); 41 more
- CG15293 (uncharacterized protein): (day 27 of adulthood, mass spec); (day 41 of adulthood, mass spec); 41 more
- CG15386: (day 44 of adulthood, mass spec); (day 37 of adulthood, mass spec); 41 more
- CG1544: (day 37 of adulthood, mass spec); (day 19 of adulthood, mass spec); 41 more
- CG15531 (uncharacterized protein): (day 10 of adulthood, mass spec); (day 14 of adulthood, mass spec); 41 more
- CG15537: (day 40 of adulthood, mass spec); (day 44 of adulthood, mass spec); 41 more
- CG1635: (day 23 of adulthood, mass spec); (day 15 of adulthood, mass spec); 41 more
- CG1637: (day 47 of adulthood, mass spec); (day 10 of adulthood, mass spec); 41 more
- CG1640: (day 37 of adulthood, mass spec); (day 20 of adulthood, mass spec); 41 more
- CG1648: (day 41 of adulthood, mass spec); (day 24 of adulthood, mass spec); 41 more
- CG1674: (day 11 of adulthood, mass spec); (day 40 of adulthood, mass spec); 41 more
- CG16799: (day 35 of adulthood, mass spec); (day 17 of adulthood, mass spec); 41 more
- CG16904: (day 7 of adulthood, mass spec); (day 27 of adulthood, mass spec); 41 more
- CG16935: (day 25 of adulthood, mass spec); (day 28 of adulthood, mass spec); 41 more
- CG16965: (day 31 of adulthood, mass spec); (day 22 of adulthood, mass spec); 41 more
- CG16985 (uncharacterized protein): (day 33 of adulthood, mass spec); (day 15 of adulthood, mass spec); 41 more
- CG17242: (day 16 of adulthood, mass spec); (day 47 of adulthood, mass spec); 41 more
- CG17549: (day 40 of adulthood, mass spec); (day 34 of adulthood, mass spec); 41 more
- CG17560: (day 7 of adulthood, mass spec); (day 29 of adulthood, mass spec); 41 more
- CG17597: (day 44 of adulthood, mass spec); (day 40 of adulthood, mass spec); 41 more
- CG17734: (day 18 of adulthood, mass spec); (day 8 of adulthood, mass spec); 41 more
- CG17896: (day 20 of adulthood, mass spec); (day 28 of adulthood, mass spec); 41 more
- CG18249: (day 14 of adulthood, mass spec); (day 35 of adulthood, mass spec); 41 more
- CG1827: (day 20 of adulthood, mass spec); (day 47 of adulthood, mass spec); 41 more
- CG18858 (uncharacterized protein): (day 15 of adulthood, mass spec); (day 49 of adulthood, mass spec); 41 more
- CG1907: (day 40 of adulthood, mass spec); (day 10 of adulthood, mass spec); 41 more
- CG1910: (day 15 of adulthood, mass spec); (day 11 of adulthood, mass spec); 41 more
- CG2076: (day 25 of adulthood, mass spec); (day 12 of adulthood, mass spec); 41 more
- CG2233: (day 37 of adulthood, mass spec); (day 28 of adulthood, mass spec); 41 more
- CG2604: (day 34 of adulthood, mass spec); (day 37 of adulthood, mass spec); 41 more
- CG2736: (day 33 of adulthood, mass spec); (day 15 of adulthood, mass spec); 41 more
- CG2852: (day 49 of adulthood, mass spec); (day 46 of adulthood, mass spec); 41 more
- CG30008: (day 30 of adulthood, mass spec); (day 46 of adulthood, mass spec); 41 more
- CG30015 (uncharacterized protein): (day 38 of adulthood, mass spec); (day 49 of adulthood, mass spec); 41 more
- CG30059: (day 19 of adulthood, mass spec); (day 33 of adulthood, mass spec); 41 more
- CG30109: (day 30 of adulthood, mass spec); (day 31 of adulthood, mass spec); 41 more
- CG30122: (day 24 of adulthood, mass spec); (day 23 of adulthood, mass spec); 41 more
- CG30344: (day 35 of adulthood, mass spec); (day 25 of adulthood, mass spec); 41 more
- CG3036: (day 27 of adulthood, mass spec); (day 11 of adulthood, mass spec); 41 more
- CG30373: (day 14 of adulthood, mass spec); (day 22 of adulthood, mass spec); 41 more
- CG30423 (uncharacterized protein): (day 28 of adulthood, mass spec); (day 33 of adulthood, mass spec); 41 more
- CG3107: (day 11 of adulthood, mass spec); (day 43 of adulthood, mass spec); 41 more
- CG31126: (day 27 of adulthood, mass spec); (day 47 of adulthood, mass spec); 41 more
- CG31195: (day 21 of adulthood, mass spec); (day 14 of adulthood, mass spec); 41 more
- CG31233: (day 23 of adulthood, mass spec); (day 48 of adulthood, mass spec); 41 more
- CG31407: (day 43 of adulthood, mass spec); (day 26 of adulthood, mass spec); 41 more
- CG31460: (day 24 of adulthood, mass spec); (day 14 of adulthood, mass spec); 41 more
- CG31523: (day 38 of adulthood, mass spec); (day 7 of adulthood, mass spec); 41 more
- CG31548: (day 44 of adulthood, mass spec); (day 23 of adulthood, mass spec); 41 more
- CG3156: (day 17 of adulthood, mass spec); (day 30 of adulthood, mass spec); 41 more
- CG3164: (day 18 of adulthood, mass spec); (day 14 of adulthood, mass spec); 41 more
- CG32022: (day 13 of adulthood, mass spec); (day 15 of adulthood, mass spec); 41 more
- CG32069: (day 30 of adulthood, mass spec); (day 16 of adulthood, mass spec); 41 more
- CG32267: (day 40 of adulthood, mass spec); (day 12 of adulthood, mass spec); 41 more
- CG32638: (day 11 of adulthood, mass spec); (day 47 of adulthood, mass spec); 41 more
- CG32857: (day 41 of adulthood, mass spec); (day 9 of adulthood, mass spec); 41 more
- CG33303: (day 46 of adulthood, mass spec); (day 27 of adulthood, mass spec); 41 more
- CG34026: (day 40 of adulthood, mass spec); (day 9 of adulthood, mass spec); 41 more
- CG34228: (day 32 of adulthood, mass spec); (day 20 of adulthood, mass spec); 41 more
- CG34417: (day 34 of adulthood, mass spec); (day 36 of adulthood, mass spec); 41 more
- CG34445: (day 21 of adulthood, mass spec); (day 39 of adulthood, mass spec); 41 more
- CG3566: (day 11 of adulthood, mass spec); (day 25 of adulthood, mass spec); 41 more
- CG3603 (uncharacterized protein): (day 41 of adulthood, mass spec); (day 16 of adulthood, mass spec); 41 more
- CG3609: (day 37 of adulthood, mass spec); (day 16 of adulthood, mass spec); 41 more
- CG3610: (day 35 of adulthood, mass spec); (day 8 of adulthood, mass spec); 41 more
- CG3663: (day 35 of adulthood, mass spec); (day 14 of adulthood, mass spec); 41 more
- CG3699: (day 29 of adulthood, mass spec); (day 38 of adulthood, mass spec); 41 more
- CG3792: (day 38 of adulthood, mass spec); (day 18 of adulthood, mass spec); 41 more
- CG3902: (day 33 of adulthood, mass spec); (day 44 of adulthood, mass spec); 41 more
- CG3906: (day 26 of adulthood, mass spec); (day 42 of adulthood, mass spec); 41 more
- CG3961: (day 25 of adulthood, mass spec); (day 17 of adulthood, mass spec); 41 more
- CG3999: (day 15 of adulthood, mass spec); (day 44 of adulthood, mass spec); 41 more
- CG4020: (day 34 of adulthood, mass spec); (day 31 of adulthood, mass spec); 41 more
- CG41128: (day 21 of adulthood, mass spec); (day 36 of adulthood, mass spec); 41 more
- CG4115: (day 36 of adulthood, mass spec); (day 49 of adulthood, mass spec); 41 more
- CG4199: (day 20 of adulthood, mass spec); (day 25 of adulthood, mass spec); 41 more
- CG42336: (day 18 of adulthood, mass spec); (day 10 of adulthood, mass spec); 41 more
- CG42353: (day 36 of adulthood, mass spec); (day 30 of adulthood, mass spec); 41 more
- CG4239: (day 13 of adulthood, mass spec); (day 40 of adulthood, mass spec); 41 more
- CG42518: (day 31 of adulthood, mass spec); (day 23 of adulthood, mass spec); 41 more
- CG4278: (day 14 of adulthood, mass spec); (day 32 of adulthood, mass spec); 41 more
- CG42813: (day 24 of adulthood, mass spec); (day 35 of adulthood, mass spec); 41 more
- CG42818: (day 14 of adulthood, mass spec); (day 31 of adulthood, mass spec); 41 more
- CG43078 (uncharacterized protein): (day 17 of adulthood, mass spec); (day 16 of adulthood, mass spec); 41 more
- CG43346: (day 27 of adulthood, mass spec); (day 19 of adulthood, mass spec); 41 more
- CG43897 (uncharacterized protein): (day 43 of adulthood, mass spec); (day 15 of adulthood, mass spec); 41 more
- CG44245: (day 29 of adulthood, mass spec); (day 22 of adulthood, mass spec); 41 more
- CG45076: (day 43 of adulthood, mass spec); (day 46 of adulthood, mass spec); 41 more
- CG45078: (day 32 of adulthood, mass spec); (day 24 of adulthood, mass spec); 41 more
- CG4572: (day 11 of adulthood, mass spec); (day 19 of adulthood, mass spec); 41 more
- CG4586: (day 8 of adulthood, mass spec); (day 17 of adulthood, mass spec); 41 more
- CG4598: (day 18 of adulthood, mass spec); (day 31 of adulthood, mass spec); 41 more
- CG4666: (day 10 of adulthood, mass spec); (day 36 of adulthood, mass spec); 41 more
- CG4686: (day 30 of adulthood, mass spec); (day 44 of adulthood, mass spec); 41 more
- CG4882: (day 37 of adulthood, mass spec); (day 12 of adulthood, mass spec); 41 more
- CG5023 (uncharacterized protein): (day 29 of adulthood, mass spec); (day 15 of adulthood, mass spec); 41 more
- CG5080: (day 18 of adulthood, mass spec); (day 43 of adulthood, mass spec); 41 more
- CG5107: (day 19 of adulthood, mass spec); (day 28 of adulthood, mass spec); 41 more
- CG5112: (day 16 of adulthood, mass spec); (day 29 of adulthood, mass spec); 41 more
- CG5131: (day 42 of adulthood, mass spec); (day 18 of adulthood, mass spec); 41 more
- CG5167: (day 37 of adulthood, mass spec); (day 49 of adulthood, mass spec); 41 more
- CG5174: (day 8 of adulthood, mass spec); (day 47 of adulthood, mass spec); 41 more
- CG5177 (uncharacterized protein): (day 49 of adulthood, mass spec); (day 33 of adulthood, mass spec); 41 more
- CG5188: (day 47 of adulthood, mass spec); (day 22 of adulthood, mass spec); 41 more
- CG5214: (day 15 of adulthood, mass spec); (day 20 of adulthood, mass spec); 41 more
- CG5254: (day 18 of adulthood, mass spec); (day 45 of adulthood, mass spec); 41 more
- CG5323: (day 45 of adulthood, mass spec); (day 7 of adulthood, mass spec); 41 more
- CG5355: (day 44 of adulthood, mass spec); (day 25 of adulthood, mass spec); 41 more
- CG5377 (uncharacterized protein): (day 47 of adulthood, mass spec); (day 35 of adulthood, mass spec); 41 more
- CG5390: (day 35 of adulthood, mass spec); (day 39 of adulthood, mass spec); 41 more
- CG5506: (day 10 of adulthood, mass spec); (day 23 of adulthood, mass spec); 41 more
- CG5550: (day 25 of adulthood, mass spec); (day 13 of adulthood, mass spec); 41 more
- CG5554 (uncharacterized protein): (day 25 of adulthood, mass spec); (day 35 of adulthood, mass spec); 41 more
- CG5597: (day 27 of adulthood, mass spec); (day 34 of adulthood, mass spec); 41 more
- CG5676: (day 39 of adulthood, mass spec); (day 16 of adulthood, mass spec); 41 more
- CG5793: (day 38 of adulthood, mass spec); (day 24 of adulthood, mass spec); 41 more
- CG5885: (day 31 of adulthood, mass spec); (day 11 of adulthood, mass spec); 41 more
- CG5946: (day 10 of adulthood, mass spec); (day 27 of adulthood, mass spec); 41 more
- CG5958: (day 36 of adulthood, mass spec); (day 9 of adulthood, mass spec); 41 more
- CG6000: (day 15 of adulthood, mass spec); (day 36 of adulthood, mass spec); 41 more
- CG6028: (day 35 of adulthood, mass spec); (day 46 of adulthood, mass spec); 41 more
- CG6094: (day 36 of adulthood, mass spec); (day 29 of adulthood, mass spec); 41 more
